Organism: Homo sapiens
Source: Probes & Drugs

Targets (8):
- CLK4 (CDC like kinase 4): inhibitor; biochemical pActivity 5.96
- CSNK2A2 (casein kinase 2 alpha 2): inhibitor; biochemical pActivity 5.63
- PDXK (pyridoxal kinase): inhibitor; biochemical pActivity 5.79
- PI4K2A (phosphatidylinositol 4-kinase type 2 alpha): biochemical pActivity 4.39
- PI4K2B (phosphatidylinositol 4-kinase type 2 beta): biochemical pActivity 4.39
- PI4KA (phosphatidylinositol 4-kinase alpha): biochemical pActivity 4.39
- PI4KB (phosphatidylinositol 4-kinase beta): biochemical pActivity 4.39
- TYK2 (tyrosine kinase 2): inhibitor

Compound: AH5015
